Organism: Candida albicans SC5314
Source: Gene Ontology annotations
Aspect: biological process
Evidence codes: IEA electronic annotation

Genes annotated directly: acts upstream of or within, IEA (8):
CAALFM_C202020WA UBP8 DOA4 CAALFM_C114470WA UBP13 YUH2 CAALFM_C102040CA DOT4

Further genes annotated to more specific terms (1):
CAALFM_C210050WA

GO term: protein deubiquitination
The removal of one or more ubiquitin groups from a protein.
Identifier: GO:0016579
Synonyms: deubiquitination; protein deubiquitinylation; protein deubiquitylation
Parent terms: is a protein modification by small protein removal
Child terms with annotated genes: protein K11-linked deubiquitination (2); protein K63-linked deubiquitination (1); protein K48-linked deubiquitination (1)
